Relations of Homo sapiens ARHGEF12 in curated interaction databases, through Pathway Commons

ARHGEF12 interacts with ABCA1 (IntAct/HPRD) [PMID 16192269, 16192274]; ANKFY1 (BioGRID) [PMID 34079125]; ANLN (BioGRID) [PMID 33961781]; ARHGEF11 (IntAct/BioGRID) [PMID 32203420, 35271311]; ARHGEF40 (BioGRID) [PMID 29467281]; ARRB2 (IntAct/BioGRID) [PMID 17620599]; CALM1 (BioGRID) [PMID 35271311]; CALM2 (BioGRID) [PMID 35271311]; CALM3 (BioGRID) [PMID 35271311]; CBL (BioGRID) [PMID 36470425]; CCDC183 (IntAct/BioGRID) [PMID 26186194, 28514442, 33961781]; CD44 (BioGRID/HPRD) [PMID 16565089]; CDC42 (BioGRID) [PMID 31871319]; CDH1 (BioGRID) [PMID 25468996]; CFTR (IntAct) [PMID 36012204]; CLK1 (BioGRID) [PMID 26167880]; CSNK1A1L (BioGRID) [PMID 33961781]; CUL3 (BioGRID) [PMID 21670212, 35563538]; CYLD (BioGRID) [PMID 23405219]; DCTN2 (BioGRID) [PMID 34079125]; DEPDC1B (IntAct/BioGRID) [PMID 32203420]; DYDC2 (BioGRID) [PMID 33961781]; EEF1AKMT3 (BioGRID) [PMID 33961781]; EGFR (BioGRID) [PMID 16565089]; ERLEC1 (BioGRID) [PMID 33961781].
ARHGEF12 interacts with ESR1 (IntAct/BioGRID) [PMID 31527615]; ESR2 (BioGRID) [PMID 29509190]; EZR (BioGRID) [PMID 34079125]; FLOT1 (BioGRID) [PMID 34079125]; FZR1 (BioGRID) [PMID 33306668]; GAN (BioGRID) [PMID 26460568]; GIPC1 (IntAct/BioGRID) [PMID 29467281, 32203420, 33961781, 35271311]; GIPC2 (BioGRID) [PMID 29467281]; GNA12 (BioGRID/HPRD) [PMID 11094164, 12515866]; GNA13 (BioGRID/HPRD) [PMID 11094164, 12016230, 12515866, 32203420]; GNAQ (BioGRID) [PMID 12016230]; GSK3A (BioGRID) [PMID 36779422]; GSK3B (BioGRID) [PMID 36779422]; HNRNPA1 (IntAct/BioGRID) [PMID 30021884]; HNRNPH1 (BioGRID) [PMID 26760575]; IGF1R (IntAct/BioGRID/HPRD) [PMID 11724822]; IMPDH2 (BioGRID) [PMID 34079125]; KLHL20 (BioGRID) [PMID 21670212]; KRT8 (BioGRID) [PMID 34079125]; LDHB (BioGRID) [PMID 35271311]; LPAR1 (HPRD) [PMID 15755723]; LPAR2 (HPRD) [PMID 15755723]; MALSU1 (BioGRID) [PMID 33961781]; MYO6 (IntAct/BioGRID) [PMID 26950368, 28514442, 29467281, 33961781, 35271311]; NIPSNAP1 (IntAct/BioGRID) [PMID 26496610].
ARHGEF12 interacts with NTRK1 (BioGRID) [PMID 25921289]; OCLN (BioGRID) [PMID 34079125]; PFN1 (BioGRID) [PMID 34079125]; PLEKHA4 (BioGRID) [PMID 31091453]; PLEKHG4B (IntAct/BioGRID) [PMID 32203420]; PLXNB1 (BioGRID/HPRD) [PMID 12220504]; PLXNB2 (BioGRID/HPRD) [PMID 12183458]; PRDX4 (BioGRID) [PMID 32203420]; PSMC2 (BioGRID) [PMID 35271311]; PSMD13 (BioGRID) [PMID 35271311]; PSMD3 (BioGRID) [PMID 35271311]; PSMD6 (BioGRID) [PMID 35271311]; PTP4A3 (BioGRID) [PMID 33961781]; PTPRF (BioGRID) [PMID 25458010]; PXN (BioGRID) [PMID 34079125]; RAC3 (BioGRID) [PMID 31871319]; RCL1 (BioGRID) [PMID 33961781]; RHOA (BIND/IntAct/BioGRID/HPRD) [PMID 11373293, 15331592, 15364580, 20300064, 23405219, 28514442 and 4 more]; RHOB (BioGRID) [PMID 31871319, 34079125]; RHOC (IntAct/BioGRID) [PMID 28514442, 31871319, 33961781]; RPS6KA1 (BioGRID) [PMID 30726710]; RPS6KA3 (BioGRID) [PMID 31678930, 35271311]; SATB2 (BioGRID) [PMID 29467281]; SEM1 (BioGRID) [PMID 35271311]; SH3BP4 (IntAct/BioGRID) [PMID 29467281].
ARHGEF12 interacts with SLC25A41 (IntAct/BioGRID) [PMID 26186194, 28514442, 33961781]; SMARCB1 (BioGRID) [PMID 33961781]; SMC3 (IntAct/BioGRID) [PMID 26496610]; SSBP1 (BioGRID) [PMID 32203420]; SSX3 (BioGRID) [PMID 33961781]; STXBP1 (IntAct) [PMID 31413325]; TEC (BioGRID) [PMID 12515866]; TRIM25 (BioGRID) [PMID 29117863]; TRIM67 (BioGRID) [PMID 36215168]; TRMT61A (IntAct/BioGRID) [PMID 26186194, 28514442, 33961781]; TXLNA (BioGRID) [PMID 33961781]; UBXN6 (BioGRID) [PMID 33961781]; VAPA (IntAct/BioGRID) [PMID 26496610, 28514442, 29467281, 32203420, 33961781, 35271311]; VAPB (IntAct/BioGRID) [PMID 26186194, 28514442, 33961781, 35271311]; VASP (BioGRID) [PMID 34079125]; VIRMA (BioGRID) [PMID 29507755]; VPS33B (BioGRID) [PMID 29778605].
ARHGEF12 is in a complex with GIPC1 (IntAct) [PMID 14681455, 29467281]; MYO6 (IntAct) [PMID 14681455, 29467281]; SH3BP4 (IntAct) [PMID 14681455, 29467281].